Organism: Homo sapiens
Source: Gene Ontology annotations
Aspect: biological process
Evidence codes: IEA electronic annotation; ISS sequence or structural similarity

Genes annotated directly (3):
- GNAI1 (G protein subunit alpha i1): involved in, IEA
- MC4R (melanocortin 4 receptor): involved in, ISS; IEA
- SLC24A4 (solute carrier family 24 member 4): acts upstream of, ISS

Further genes annotated to more specific terms (12):
CARTPT, GHRL, GHSR, NAPEPLD, NMU, NPSR1, NPY, NPY1R, NPY2R, OPN3, OPRK1, PYY

GO term: regulation of eating behavior
Any process that modulates the frequency, rate or extent of eating behavior.
Identifier: GO:1903998
Synonyms: regulation of eating behaviour
Parent terms: is a regulation of feeding behavior
Regulates: regulates eating behavior
Child terms with annotated genes: negative regulation of eating behavior (6); positive regulation of eating behavior (6)
